Set: Post-translational modification: synthesis of GPI-anchored proteins
Species: Homo sapiens
Database: Harmonizome dataset Reactome Pathways 2014
Link: http://www.reactome.org/PathwayBrowser/#/R-HSA-163125
Set type: pathway

Genes (25):
DPM1, DPM2, DPM3, GPAA1, PGAP1, PIGA, PIGB, PIGC, PIGF, PIGG, PIGH, PIGK, PIGL, PIGM, PIGN, PIGO, PIGP, PIGQ, PIGS, PIGT, PIGU, PIGV, PIGW, PIGX, PLAUR
